Cytotoxic T cell, Brain, Hodgkin Lymphoma
Mus musculus, CellMarker 2.0

Cell Ontology: CL:0000910
Papers: DropletQC: improved identification of empty droplets and damaged cells in single-cell RNA-seq data. Genome biology 2021 (PMID 34857027)
Tissue: Brain
Condition: Hodgkin Lymphoma

Marker genes (3):
- Gzma (granzyme A): experiment (PMID 34857027)
- Gzmk (granzyme K): experiment (PMID 34857027)
- Ifng (interferon gamma): experiment (PMID 34857027)
